Organism: Homo sapiens
Source: Human Phenotype Ontology gene annotations

Genes with this phenotype in their diseases (35):
- ATP2A2 (ATPase sarcoplasmic/endoplasmic reticulum Ca2+ transporting 2): Acrokeratosis verruciformis of Hopf (ORPHA:79151, frequent)
- BTNL2 (butyrophilin like 2): Sarcoidosis (ORPHA:797, occasional)
- CCDC91 (coiled-coil domain containing 91): Acrokeratoelastoidosis of Costa (ORPHA:38, occasional)
- CD28 (CD28 molecule): Classic mycosis fungoides (ORPHA:2584, very frequent)
- CFTR (CF transmembrane conductance regulator): Aquagenic palmoplantar keratoderma (ORPHA:498359, occasional)
- CIB1 (calcium and integrin binding 1): Inherited epidermodysplasia verruciformis (ORPHA:302, very frequent)
- COL7A1 (collagen type VII alpha 1 chain): Dystrophic epidermolysis bullosa pruriginosa (ORPHA:89843, frequent)
- CTLA4 (cytotoxic T-lymphocyte associated protein 4): Classic mycosis fungoides (ORPHA:2584, very frequent)
- ECM1 (extracellular matrix protein 1): lipoid proteinosis (OMIM:247100, 1/10)
- GJB2 (gap junction protein beta 2): KID syndrome (ORPHA:477, frequent)
- GJB4 (gap junction protein beta 4): erythrokeratodermia variabilis et progressiva 2 (OMIM:617524, 8/8)
- GJB6 (gap junction protein beta 6): KID syndrome (ORPHA:477, frequent)
- GLMN (glomulin): Glomuvenous malformation (ORPHA:83454, occasional)
- HLA-DRB1 (major histocompatibility complex, class II, DR beta 1): Sarcoidosis (ORPHA:797, occasional)
- IDH1 (isocitrate dehydrogenase (NADP(+)) 1): Metaphyseal chondromatosis with D-2-hydroxyglutaric aciduria (ORPHA:99646, occasional)
- IFNG (interferon gamma): Tuberous sclerosis complex (ORPHA:805, frequent)
- IL7 (interleukin 7): Inherited epidermodysplasia verruciformis (ORPHA:302, very frequent)
- KDSR (3-ketodihydrosphingosine reductase): Progressive symmetric erythrokeratodermia (ORPHA:316, very frequent)
- KIT (KIT proto-oncogene, receptor tyrosine kinase): Cutaneous mastocytoma (ORPHA:79455, frequent)
- KRT14 (keratin 14): Localized epidermolysis bullosa simplex (ORPHA:79400, frequent)
- KRT5 (keratin 5): Localized epidermolysis bullosa simplex (ORPHA:79400, frequent)
- KRT83 (keratin 83): Progressive symmetric erythrokeratodermia (ORPHA:316, very frequent)
- LAMA3 (laminin subunit alpha 3): Severe generalized junctional epidermolysis bullosa (ORPHA:79404, very frequent)
- LAMB3 (laminin subunit beta 3): Severe generalized junctional epidermolysis bullosa (ORPHA:79404, very frequent)
- LAMC2 (laminin subunit gamma 2): Severe generalized junctional epidermolysis bullosa (ORPHA:79404, very frequent)
- LORICRIN (loricrin cornified envelope precursor protein): Progressive symmetric erythrokeratodermia (ORPHA:316, very frequent)
- PSMB8 (proteasome 20S subunit beta 8): proteasome-associated autoinflammatory syndrome 1 (OMIM:256040, 9/9)
- SPINK5 (serine peptidase inhibitor Kazal type 5): Netherton syndrome (OMIM:256500, 1/1)
- TMC6 (transmembrane channel like 6): Inherited epidermodysplasia verruciformis (ORPHA:302, very frequent)
- TMC8 (transmembrane channel like 8): Inherited epidermodysplasia verruciformis (ORPHA:302, very frequent)
- TNFRSF1B (TNF receptor superfamily member 1B): Classic mycosis fungoides (ORPHA:2584, very frequent)
- TRPM4 (transient receptor potential cation channel subfamily M member 4): Progressive symmetric erythrokeratodermia (ORPHA:316, very frequent)
- TSC1 (TSC complex subunit 1): Tuberous sclerosis complex (ORPHA:805, frequent)
- TSC2 (TSC complex subunit 2): Tuberous sclerosis complex (ORPHA:805, frequent)
- UBA1 (ubiquitin like modifier activating enzyme 1): VEXAS syndrome (OMIM:301054)

Further genes annotated to more specific terms (17):
- ADA2 (adenosine deaminase 2)
- AP1S3 (adaptor related protein complex 1 subunit sigma 3)
- C1R (complement C1r)
- C1S (complement C1s)
- CARD14 (caspase recruitment domain family member 14)
- COL2A1 (collagen type II alpha 1 chain)
- EBP (EBP cholestenol delta-isomerase)
- GNA14 (G protein subunit alpha 14)
- HAVCR2 (hepatitis A virus cellular receptor 2)
- IL36RN (interleukin 36 receptor antagonist)
- KRT10 (keratin 10)
- LDHA (lactate dehydrogenase A)
- MEFV (MEFV innate immunity regulator, pyrin)
- MPDU1 (mannose-P-dolichol utilization defect 1)
- PTPN6 (protein tyrosine phosphatase non-receptor type 6)
- RASA1 (RAS p21 protein activator 1)
- SDHD (succinate dehydrogenase complex subunit D)

Phenotype: Skin plaque
A plaque is a solid, raised, plateau-like (flat-topped) lesion greater than 1 cm in diameter.
Identifier: HP:0200035
Parent terms: is a Localized skin lesion
Child terms with annotated genes: Erythematous plaque (19); Urticarial plaque (1)
